Organism: Mus musculus
Source: Mouse Genome Informatics, Mammalian Phenotype annotations of single-gene genotypes

Genes whose perturbation gives this phenotype (3):
- Golgb1 (golgin B1): Golgb1<m1Lanyu>/Golgb1<m1Lanyu> PMID:27226319; Golgb1<em8Lanyu>/Golgb1<em8Lanyu> PMID:27226319; Golgb1<em33Lanyu>/Golgb1<em33Lanyu> PMID:27226319
- Fgf9 (fibroblast growth factor 9): Fgf9<tm1.2Zqch>/Fgf9<tm1.2Zqch> PMID:33959039
- Col2a1 (collagen, type II, alpha 1): Col2a1<tm1Prc>/Col2a1<+> PMID:16546167

Phenotype: decreased hyaluronic acid level
less than the expected amount of hyaluronic acid, an anionic nonsulfated glycosaminoglycan containing the constituent sugars: glucuronic acid and glucosamine
Identifier: MP:0014430
Synonyms: reduced hyaluronan level
Parent terms: is a abnormal hyaluronic acid level
